GO term: inositol hexakisphosphate kinase activity
Species: Xenopus laevis
Database: Gene Ontology annotations
Description: Catalysis of the reaction: ATP + 1D-myo-inositol hexakisphosphate = ADP + diphospho-1D-myo-inositol-pentakisphosphate. The isomeric configuration of diphospho-1D-myo-inositol-pentakisphosphate (PP-IP5) is unknown.
Identifier: GO:0000828
Synonyms: IP6 kinase
Parent terms: is a phosphotransferase activity, phosphate group as acceptor; is a inositol phosphate kinase activity
Child terms with annotated genes: inositol hexakisphosphate 5-kinase activity (1); inositol hexakisphosphate 1-kinase activity (1)
Aspect: molecular function
Evidence codes: IEA electronic annotation

Genes annotated directly (3):
- ppip5k1.L (diphosphoinositol pentakisphosphate kinase 1 L homeolog): enables, IEA
- ppip5k1.S (diphosphoinositol pentakisphosphate kinase 1 S homeolog): enables, IEA
- ppip5k2.L (diphosphoinositol pentakisphosphate kinase 2 L homeolog): enables, IEA
